# commitment of neuronal cell to specific neuron type in forebrain

Organism: Canis lupus familiaris
Source: Gene Ontology annotations
Aspect: biological process
Evidence codes: IBA biological aspect of ancestor; IEA electronic annotation

The commitment of neuronal precursor cells to become specialized types of neurons in the forebrain.

Genes annotated directly (1):
- TBR1 (T-box brain transcription factor 1): involved in, IBA; IEA

Identifier: GO:0021902
Parent terms: is a forebrain neuron fate commitment
